Organism: Homo sapiens
Source: Harmonizome dataset InterPro Predicted Protein Domain Annotations
Set type: protein domain
Association: protein-protein domain associations by sequence similarity to domain signatures
Measurement: association by computational motif search

Genes (14):
- BBS12 (Bardet-Biedl syndrome 12)
- CCT2 (chaperonin containing TCP1 subunit 2)
- CCT3 (chaperonin containing TCP1 subunit 3)
- CCT4 (chaperonin containing TCP1 subunit 4)
- CCT5 (chaperonin containing TCP1 subunit 5)
- CCT6A (chaperonin containing TCP1 subunit 6A)
- CCT6B (chaperonin containing TCP1 subunit 6B)
- CCT7 (chaperonin containing TCP1 subunit 7)
- CCT8 (chaperonin containing TCP1 subunit 8)
- CCT8L2 (chaperonin containing TCP1 subunit 8 like 2)
- HSPD1 (heat shock protein family D (Hsp60) member 1)
- MKKS (MKKS centrosomal shuttling protein)
- PIKFYVE (phosphoinositide kinase, FYVE-type zinc finger containing)
- TCP1 (t-complex 1)

Gene set: GroEL-like apical domain
Link: https://www.ebi.ac.uk/interpro/entry/IPR027409
